# ARP5 (actin-related protein ARP5)

Organism: Saccharomyces cerevisiae
Source: TFLink, small- and large-scale evidence

Targets (3):
UFO1, COS8, RPM2
